Organism: Macaca mulatta
Source: Gene Ontology annotations
Aspect: biological process
Evidence codes: IBA biological aspect of ancestor; IEA electronic annotation

Genes annotated directly (1):
- NOD2 (nucleotide binding oligomerization domain containing 2): involved in, IBA; IEA

Genes annotated directly: involved in, IEA (6):
NOTCH1, ERBIN, JAG1, TNFAIP3, NAGK, INAVA

Further genes annotated to more specific terms (9):
- ARHGEF2 (Rho/Rac guanine nucleotide exchange factor 2)
- CHMP5 (charged multivesicular body protein 5)
- IRF5 (interferon regulatory factor 5)
- LDOC1 (LDOC1 regulator of NFKB signaling)
- NOD1 (nucleotide binding oligomerization domain containing 1)
- PTPN22 (protein tyrosine phosphatase non-receptor type 22)
- RIPK2 (receptor interacting serine/threonine kinase 2)
- TRIM41 (tripartite motif containing 41)
- VIM (vimentin)

GO term: response to muramyl dipeptide
Any process that results in a change in state or activity of an organism (in terms of movement, secretion, enzyme production, gene expression, etc.) as a result of a muramyl dipeptide stimulus. Muramyl dipeptide is derived from peptidoglycan.
Identifier: GO:0032495
Parent terms: is a response to nitrogen compound; is a response to oxygen-containing compound
Child terms with annotated genes: detection of muramyl dipeptide (1); cellular response to muramyl dipeptide (10)
